Organism: Homo sapiens
Source: Harmonizome dataset COSMIC Cell Line Gene CNV Profiles
Set type: cell line
Association: gene-cell line associations by copy number variation of gene across cell lines
Measurement: copy number variation by microarray

Low copy number (1):
DMD

Gene list: IST-MEL1
